# mitochondrial encephalomyopathy

Organism: Danio rerio
Source: Alliance of Genome Resources disease annotations
Evidence codes: IEA electronic annotation

A heterogenous group of disorders characterized by alterations of mitochondrial metabolism that result in muscle and nervous system dysfunction. These are often multisystemic and vary considerably in age at onset (usually in the first or second decade of life), distribution of affected muscles, severity, and course. (From Adams et al., Principles of Neurology, 6th ed, pp984-5)

Associated genes (13):
- atp7a (ATPase copper transporting alpha): implicated via orthology, IEA based on Atp7a (Mmu)
- cox11 (cytochrome c oxidase copper chaperone COX11): implicated via orthology, IEA based on COX11 (Sce)
- cox6a1 (cytochrome c oxidase subunit 6A1): implicated via orthology, IEA based on levy (Dme)
- cox6a2 (cytochrome c oxidase subunit 6A2): implicated via orthology, IEA based on levy (Dme)
- cox6b1 (cytochrome c oxidase subunit 6B1): implicated via orthology, IEA based on COX12 (Sce)
- cox6b2 (cytochrome c oxidase subunit 6B2): implicated via orthology, IEA based on COX12 (Sce)
- mt-atp6 (ATP synthase 6, mitochondrial): implicated via orthology, IEA based on mt:ATPase6 (Dme)
- mt-nd3 (NADH dehydrogenase 3, mitochondrial): implicated via orthology, IEA based on MT-ND3 (Hsa)
- opa1 (OPA1 mitochondrial dynamin like GTPase): implicated via orthology, IEA based on MGM1 (Sce)
- polg (polymerase (DNA directed), gamma): implicated via orthology, IEA based on POLG (Hsa)
- sdhb (succinate dehydrogenase complex, subunit B, iron sulfur (Ip)): implicated via orthology, IEA based on SDH2 (Sce)
- tymp (thymidine phosphorylase): implicated via orthology, IEA based on TYMP (Hsa)
- vars2 (valyl-tRNA synthetase 2, mitochondrial): implicated via orthology, IEA based on VAS1 (Sce)

Further genes annotated to more specific terms (15):
sco2, coa5, mt-nd5, trmu, rrm2b, sucla2, mtrfr, coa6, aifm1, tmem70, mt-co3, mt-nd1, cox15, fbxl4, aqp4

Identifier: DOID:890
Synonyms: mitochondrial encephalomyopathies
Parent terms: is a mitochondrial myopathy; is a Metabolic Brain Diseases
Child terms with annotated genes: COX deficiency, infantile mitochondrial myopathy (4); mitochondrial complex V (ATP synthase) deficiency nuclear type 2 (1); Alpers-Huttenlocher syndrome (2); mitochondrial DNA depletion syndrome 5 (1); mitochondrial DNA depletion syndrome 8A (1); mitochondrial DNA depletion syndrome 13 (1); mitochondrial DNA depletion syndrome 14 (1); combined oxidative phosphorylation deficiency 7 (1); combined oxidative phosphorylation deficiency 6 (1); MERRF Syndrome (1); MELAS syndrome (3)
